# LDB1 (LIM domain binding 1) (part 3 of 7)

Organism: Homo sapiens
Source: GTRD 20.06
Method: at least one ChIP-seq meta-cluster of the factor in the promoter, -1000 to +100 bp from the transcription start site

Bound genes, continued:
LOC101060000, AJ003147.2, ENSG00000261202, AP001596.1, TMEM183A, NDC1, ASTE1, LCMT1, SLC26A3, AC022098.4, AC087289.2, VPS52, RRAGC-DT, CCSER2, PTDSS2, ARMC3, RBM26-AS1, EGR2, ZBED4, SNX27, MIR26B, PGAM1, NISCH, HMGB3, SUSD5,
CDKL4, IRF7, RCAN1, SH3YL1, LRIG1, SLC35D1, GARNL3, COL25A1-DT, COTL1, AC125603.4, ENSG00000257921, SEC11C, ENSG00000254010, PTGES3P4, ENSG00000273677, ZNF107, ITGA1, AKAP19, ZNF605, STYXL2, DNTTIP2, ADAMTS2, AC007663.4, CSNK1G1, AC079171.1,
CYP21A1P, EXOC7, BKGD, IDH3B, LOC100419318, ATE1, LAMB2, CDH20, NAA20, CHP1, VN1R67P, BLMH, GTF3C1, SMG8, RAB28, STX16-NPEPL1, CAGE1, SSH2, RASA1, AC010761.6, AC007663.3, NDRG1, AC004825.2, GPC5, AL050343.2,
TMEM18, RNF25, HSPB6, ENSG00000261514, RUFY3, MAST3, ARL13B, SGPP1, PPP1R12A-AS1, BX470209.1, DUSP7, UQCRQ, NCOA2, PLEKHM1P1, ANG, SMG1P1, IFIH1, AKT1S1, ENSG00000280285, AC008149.1, ENSG00000272459, ENSG00000258982, KPNA5, SDAD1P1, HEY1,
TNRC6B, AP000892.1, TCP11L1, RBAK, GPRASP2, AC084876.1, DDX51, AL117378.2, ACSL1, IER3, ENSG00000185041, MAPK8IP3, TRIM45, ENSG00000250600, MFF, FILIP1L, LINC01635, RNF212, LAP3, AP001476.2, KPNB1-DT, ENSG00000279972, PIK3AP1, ERG28, USP43,
DAGLA, ENSG00000180385, MRPS30-DT, LRCH1, NEURL2, TMEM115, LYL1, SDHAP2, FAM47E, KLF6, PRPF39, USP50, ENSG00000254979, RPL32, DNASE1, MATR3, AC011731.1, AC063919.1, TM9SF1, KCNIP1-AS1, SAT2, FTCDNL1, AL158071.4, ESCO1, GPRASP3,
RPL9, PRPSAP1, S100A2, MAP3K1, LATS2, PEAK1, RPS23, E2F3, RALY, SLC48A1, SAMD4A, ARHGEF16, CCDC47, CDK5P1, IFTAP, ENSG00000282995, PHF8, PAXBP1, RUMY2, TMEM254, CCDC88C-DT, APBB2, ARHGAP10, EIF3D, SF3B2,
MASP1, ENSG00000243300, CNIH4, SELENOK, SEL1L, ENSG00000269546, ENSG00000226445, ATP2A3, LY75-CD302, AQP7, SEPTIN10, P3H4, SESN2, NDUFB5, ANKDD1A, RBM20, C12orf57, LINC01502, ITIH3, ENSG00000254854, PLLP, METRN, AC010907.2, TRAPPC10, SH3PXD2B,
ENSG00000248275, ENSG00000280303, KIAA1958, TTC38, MPHOSPH8, TTF1, UBA7, RASL11B, TMEM37, FLVCR2, LINC03140, LOC124900275, SIGIRR, DRAP1, ZFYVE28, AC079015.1, GPAM, ENSG00000258476, GABRE, RN7SL363P, CCDC34, ENSG00000267179, ENSG00000196933, TMED10, SPAG9,
C20orf141, ENSG00000255568, AC053503.5, GNB2, P2RY11, NHSL1, ENSG00000279635, NSDHL, RASGEF1C, DCAF6, LPP-AS2, TCFL5, ENSG00000249887, NHLRC2, SLC27A5, CCL3, TRIM68, FAM3C, CCDC18, NREP, ENSG00000236307, BLM, TLK2, LRRC34, RPL23,
MRPL42, ENSG00000225205, RN7SL698P, GPD2, NEUROG2, MYLK, LDAH, AC091588.2, RPL11, IGFLR1, UBA1, PHF1, TTC4, LGALS8, LINC01366, EPCIP, RNA5S17, AC073263.2, MIR3155B, GJA3, C20orf144, SEPTIN7P9, RRN3P1, SAE1, COPS5,
SUV39H2, ENSG00000254935, ENSG00000224441, CCT7, ENSG00000265293, KIN, ENPP7P9, NDUFB1, CTNNA3, RPN2, UGDH-AS1, ZNF222, VTRNA1-1, AL031595.3, YWHAH, CNTN2, USH1G, COLGALT2, ENSG00000197912, AC006504.7, DHX34, ELAVL1, ATP6V1D, GID4, ALKAL2,
PHACTR2, PGAP2, LRRC74B, LSM4, ENSG00000283321, LTO1, ENSG00000246889, GNAT2, OGA, TUFM, KLHL26, CLPSL1, CSF2, ZNF48, TUT4, SPOPL, NUP93-DT, SNORA73A, ADPRH, DUSP13B, ENSG00000188223, TSLIG3C, ENSG00000115239, NUDCD1, AC074327.1,
NDUFA11, GAMT, EDDM13, ENSG00000225806, IFITM2, IQSEC3-AS3, AL137856.1, KCTD17, RPS6, TESPA1, KDM7A-DT, TNNI2, TKFC, ERCC2, ENSG00000267001, NADSYN1, NDUFC1, CITED2, SLC12A5, BNIP2, HSF2BP, ENSG00000267699, CXCL3, KMT2A, ENSG00000235833,
MICALL1, ARHGAP27P1-BPTFP1-KPNA2P3, CIAO2A, POLDIP3, SYVN1, WBP2, LIX1L-AS1, CRYBB2P1, CARD8, AC008764.7, USP54, LINC00347, ENSG00000240793, PPFIA3, ENSG00000236591, WHAMM, KIAA0753, ENSG00000255518, GIMAP6, MIR3190, MEF2D, MAP3K15, S100Z, PI4K2A, FAM186B,
MESP1, FNBP4, AGGF1, IFT74, CHUK, ENSG00000244273, PHLDB1, LPIN1, RN7SL521P, LRRC37B, SRGAP3-AS4, AL645608.7, ASCC1, PCIF1, TRIP6, RNF125, PRTFDC1, INTS6L, RF02164, DNAJB2, SIRT2, DNAJC11, RPAIN, SLC2A4RG, SNORD5,
PCBP2, PEF1, LINC01465, RAP1A, ACAT1, ACCS, CIAPIN1, EDARADD, ENSG00000213561, TRBV27, UFD1-AS1, HIPK1, ENSG00000266445, PLEKHG2, AC005277.1, POLRMT, ZNF584, CCSER1, OR13A1, OIP5-AS1, TMEM128, ATP6V1H, ENSG00000280161, FLJ38576, RN7SL418P,
EP400, PUS7L, FNDC5, ENSG00000237130, ENSG00000255292, TRGC1, SYPL2, ENSG00000225264, AANAT, BMF, CEP57L1, KANK1, SAXO1, VNN1, HPGD, NSMCE4A, TRGJP1, ABCB4, TRIP4, SNORD55, ATF1, ENSG00000241255, RAP1B, TMA16, ZNF582,
THAP1, AC112219.2, CMC2, PRMT3, CFAP99, SPART, ENSG00000271333, UEVLD, ENSG00000274605, ABI1, ENSG00000239944, ZNF740, ENSG00000124593, METTL16, ERFE, PLSCR4, FBXW11, AL135818.2, ENSG00000213228, ZNF778, ACAD10, MRPS30, INGX, ENC1, PPM1A,
SHISA5, SMS, TSNAX-DT, MKNK1, AC091151.1, ENSG00000224167, ENO3, TUBB, AP1B1, HDGFL3, EEFSEC, LMCD1, FUNDC2, CEP192, AP2A2, MELK, ITGA2B, ENSG00000243295, SLC39A14, NPPC, PCYOX1L, MYLIP, USP22, ENSG00000266929, RMND5A,
SMIM15, RASGRP4, ACSS2, COQ9, KCNH4, PARS2, KLHL38, IGFBP2, ENSG00000213453, CEP120, POC1B-GALNT4, NSMAF, GPR151, VAC14, CISTR, PHLDB3, ENTPD1-AS1, ARL5C, CRB1, DLST, AL034374.1, GATAD2B, EIF2S2, RORA-AS1, ENSG00000278498,
C17orf58, ACTG1P25, YRDC, TOR1A, SMC2, ZNF37BP, EBF1, SEC22A, RAD51, NIBAN1, ENSG00000259354, EIF3J, AFG3L1P, ENSG00000258957, POFUT4, PRKAG2, PARG, LINC01558, C2CD4C, ENSG00000235084, ENSG00000175779, PEX13, CHILL1, ENSG00000197376, RNU6-653P,
ENSG00000277192, INTS14, GPR68, FCHO1, ZNF830, RNF167, ADK, TMEM130, HCCS-DT, IMPG1, MCUB, TNFRSF1B, ZNF519, WDR5B, RLF, EID1, ABCB10, SUOX, H2AC16, RN7SL2, RABGAP1L-DT, DAGLB, ENSG00000235988, LINC00523, TXNRD2,
SCARNA17, SIX2, PI16, ID3, FSCN3, ARHGAP27, AKAP5, ADA, TMEM223, ZNF697, RNF185, ATAD3A, SUPT3H, ENSG00000260519, GAREM2, SPRY4, AC005726.1, GOLGA7B-DT, DTD2, KBTBD11-AS1, LHX9, LOC102724434, ENSG00000259053, GVQW3, EID2,
CZIB, FOSL2, AKAP11, ENSG00000258352, SMPDL3B, TRPC4AP, FBRS, GFOD1, ADGRE1, ENSG00000267144, DDX11-AS1, BUD23, ENSG00000181135, SULT1B1, MMP24, GRK2, C11orf21, DUSP9, PMF1, SLC35A4, C3orf62, IL6R-AS1, CLTB, NEDD8-MDP1, LTB4R2,
DCK, ANKRD36B, CLPB, ENSG00000244239, CORO1C, BAZ2B, FBXW9, KLHL10, C3orf36, TLR1, ENSG00000237499, ZNF484, ENSG00000229473, NCR3LG1, RAB6B, TOP2A, PARAIL, NAT14, PAWRP1, PGF, AHCYL1, SERPINB1, KCTD7, NUDT7, B9D1,
AL356488.2, CHD2, SKA1, AP003900.1, GLIPR1L2, RAB32, MED20, LILRA5, RFC2, PSENEN, ENSG00000235369, SNORD57, FAM199X, MBOAT1, SCN11A, MAD2L1, DYNC2I2, SUMO1, ADCY6-DT, CHCT1, COQ7, ENSG00000231471, AC125494.1, AC010761.5, NALF2,
LINC01895, WAPL-DT, TFEB, SEC31B, GALT, PKD1, RAB30-DT, RPS12P18, RRP15, ARL6IP1, CD300C, SCO1, WDR33, AC060234.3, VMP1, LINC02026, LUC7L2, NOTCH2NLA, SUGT1P3, RMP64, GOLGB1, AC138932.5, SAP30-DT, MED9, PPP5D1P,
RB1CC1, MCM7, ZBTB17, ATP4A, ADAMTS17, SIRAL2, HPRT1, NR2C2, AC019254.2, NDUFB3, ATP5MJ, LPCAT1, PPP2R2D, BEST1, AC136475.9, NEMP1, MTTP, FBXL19-AS1, ACHE, PIN4, TMPRSS3, MTCH2, TRIP10, SNORA71D, TRGV9,
H3P3, HSD11B2, ATP2A1, RN7SL12P, OST4, AC010325.2, AL359636.1, SRSF11, LY6S-AS1, SORBS1, SUPT6H, ENSG00000227718, ENSG00000186184, ENSG00000279114, PRTN3, APOOL, CNBP, FAM53B, GUSBP2, USP36, CALML3, GHRL, PGBD1, PIGH, POLR2H,
RAB11A, LINC01144, DNAAF11, NPAS2, RASSF3-AS1, SULF2, AC092316.1, GPC2, RBMS3, AC023790.2, ASAP2, PLCL2, AL392172.1, ENSG00000218582, S100A11, CHST7, RN7SL371P, DLK2, TRIM6-TRIM34, KLHL4, ENSG00000283411, C1QTNF1, LINC00877, UBR5, YDJC,
ENSG00000253817, MCM3, RPS29, RCBTB2, ING4, NKIRAS2, DUSP2, LRRC17, RNA5SP242, ENSG00000225885, GSK3B, ENSG00000228782, PITPNM2-AS1, SEC61G-DT, RPS4X, DBR1, ARMC9, MAZ, RN7SL553P, KCNG3, NRDC, PSMD1, NOTCH1, GGT5, FAHD2A,
SYCN, CYYR1, REXO5, ELF1, SLAIN2, ACTR8, HS2ST1, MIR759, FBXL2, VPS45, FAM131B, COMMD3, ENSG00000280138, DDX24, BABAM2, EP400P1, ENSG00000248121, PLEKHG4, NEK5, MAN1C1, TNFRSF12A, SLC34A2, PEAK3, BTG3, C1RL,
F2R, COX18, ARL16, SRSF8, EP300, CENPO, PRKAB1, PYHIN1, DNAJC17, KRAS, HOXB-AS3, RHPN1, EGOT, H4C1, AC092119.3, MRPL55, AIFM1P1, RFESD, SLC25A5, PHF5A, HTATSF1, ENSG00000196826, EEF1AKMT2, PLEKHA8, TRAV5,
BLTP1, BAG6, ENSG00000283440, TNRC6C-AS1, ENSG00000214559, LHX2, ENSG00000280426, CNMD, OSBPL3, AC005280.1, GSTA4, LINC01607, LILRB2, RPLP1, PSMB3, PRKAB2, PPFIBP2, ELP3, TXNIP, LOC124900246, GLRX5, NPLOC4, ENSG00000280183, OGFOD3, TRDV2,
ALDOC, AC099681.2, DIS3, RPL37, DTNBP1, SCYL2P1, C7orf25, HSPA13, MIR4734, MFSD12, ENSG00000268723, RPS24, NDRG4, SBDSP1, AC098828.2, MICU2, ENSG00000258186, PINX1, UCHL3, LOC107984643, NEK10, ZNF782, C15orf40, COPS4, ENSG00000259826,
ENSG00000253216, AC009120.2, ENSG00000260475, AC091212.1, HNRNPH1, PDZK1, ENSG00000238045, TBC1D9B, C1orf21-DT, LCP1, MRTFA, AC103681.2, WDR54, IZUMO4, MRPL17, TBC1D8-AS1, HEATR3, SART3, PCHILR, NACC1, ENSG00000249599, ZBTB26, APRT, PODXL2, CLCN3,
RTP5, AC007029.1, NHSL2, LINC01943, BRMS1, CRABP2, STK10, TAF11L12, SLC26A9, RIOK1, CD109-AS1, AC068418.1, GLRX, B4GALT5, MRPL46, DOP1B, UGCG, PCBP1-AS1, CNP, MRPS35, SCAMP1, CHRNA5, AC012313.7, MAP2K3, CCDC83,
HPF1, AC090630.1, ENSG00000277496, CNTN3, MIR3187, ENSG00000280205, LY86, SRPRA, GPBAR1, MRPL19, SNORA78, MIIP, TSNAX, ENSG00000235021, PVR, ZNF589, COQ8B, RNU2-2, AC092944.1, CCNB1IP1, SUGP2, ALKBH3, LYPLA2, ENSG00000267121, EHHADH-AS1,
AC011498.2, ENSG00000211678, AGAP3, ESRRA, DUSP5, NPAS3, SYT9-AS1, ENSG00000257800, AC120024.1, ZCCHC7, Z99572.1, LOC124900414, LINC00327, KNL1, LINC02482, CEP89, AC090826.2, DAG1, CREB1, AGTPBP1, SUSD6, RNA5SP52, AC100781.1, DCTPP1, RTP3,
ARNT, MAF1, ENSG00000229539, IGHMBP2, ZFPM1-AS1, RTEL1, DAZAP2, SLC4A1, RBPMS, PDE1A, BTBD3, SKI, ENSG00000267497, TSC22D1-AS1, LGALS12, HOXB1, LEF1, CEP63, RCCD1, PLXNB1, HSPA4, AP001099.1, ENSG00000283430, GTF2A2, CACFD1,
CMC4, DDX27, GTF3C5, TCTN2, AC135782.3, PLD1, ENSG00000228007, MED11, TUFT1, IMP3, TPP1, ENSG00000267395, TRABD-AS1, BLVRA, NPDC1, RHBDD3, ENSG00000275294, CDK5RAP2, SAA2-SAA4, RGS18, ZNF184, PEX7, ZMAT1, ZFTA, ENSG00000279152,
ENSG00000236352, NDUFV2, CCDC175, RASA4, EMB, FBN2, SHF, GUSBP5, RABL2B, AC013553.3, GSTM3P1, DIAPH3, OS9, LINC01353, ADAM9, MED8, MYO1G, NAGA, AC084018.2, ENSG00000258881, LINC00602, CDCA4, ENSG00000256902, ENSG00000140650, UAP1,
THAP11, LOC100652758, CLNK, GCGR, FAM168B, TMEM14B, ENSG00000242736, BCL2L13, FAM8A1, NPHP4, BHLHE41, AL117379.1, LOC105376350, CCDC33-AS1, TRAPPC3, C5AR1, ARPC5L, SETDB1, SCD, ANKRD17, PGD, AC012485.1, ZNF845, TNK2, ZNF234,
AC135048.3, LRIF1, LAMTOR4, USE1, IKZF1, ENSG00000173366, HSPA12A, ABCC10, PRPF4, TTLL12, AC106795.3, RNA5SP395, ENSG00000186854, ZNF37A, KLLN, CKS2, BPHL, GTF2H1, HAPLN4, ENSG00000255790, LBX2, U2AF1L4, DARS1-AS1, RNU6-1095P, MAPK9-DT,
F11R, NECAP1, TNKS, H2AZ2-DT, GPR84, AZI2, STYK1, CA2, UBXN7, PPP2R5C, STK33, FBXO43, KLHL17, NETO2, NAB1, TTC16, AC018616.1, FBP2P1, ENSG00000248120, ENSG00000237301, RALGAPA1P1, DHX40, A1BG, PIGBOS1, AC134407.1,
RPL21P2, ICMT-DT, TSPYL2, ENSG00000257818, AP5Z1, ENSG00000279311, AC110285.6, ENSG00000261427, EIPR1, WSB2, TIGAR, FAM161A, RAB18, ERLIN2, PRSS35, TOMM40L, LRPAP1, SLC22A20P, C11orf98, CCN1, RANBP6, LARGE2, POLR2C, ESCO2, ACOX3,
ENSG00000254091, NUDCD3, TCF25, AC022113.1, POLR3D, TM9SF3, PGPEP1L, TASOR2, DOCK7, ENSG00000215353, TP53I11, SRP19, MLLT10, SNORA16B, MAPK7, XRCC3, AL049796.1, C1orf21, MTLN, TCF7, ENHO, METTL25B, LRRTM3, CHDH, IRF5,
PTGS1, KATNBL1, SOBP, ENSG00000271443, ZNF354B, FAM21EP, ACKR3, PDCD6, ENSG00000251569, KDM5C, SCARNA22, ENSG00000256825, ZNF516, ZNF585A, PLA2G4D, MIR4730, RNU6-623P, ENSG00000255819, BRCA1, ENSG00000268614, SIX3-AS1, SLC2A1, ENSG00000250264, PRKD2, ATIC,
NTPCR, COX20, MEGF9, RAD51C, AL358472.4, REXO4, FCER1G, RSRC1, IRAK1BP1, CERS2, PLEKHA1, STMN1, AC015802.5, ENSG00000280530, CDADC1, SDHAF4, ENSG00000277444, TNS4, DSEL, STXBP3, IGSF9, AC103858.1, BX284668.6, DHPS, WBP11,
ENSG00000224032, AP001267.1, PTPN1, LINC02912, OSGIN2, KLRG1, RSF1, HS3ST5, SVIP, URGCP-MRPS24, RHBDF2, LOC124904795, ENSG00000253481, KIF9, ITGB1-DT, HNRNPLL, TTC8, AL020996.1, ENSG00000282206, MLLT1, PRRT1, SPIRE1, CACNB4, FMR1, SRP14-DT,
SLC12A1, LINC01962, AC090957.1, CCDC170, TTC39C-AS1, AC092720.1, MARCHF8, CCDC28B, NAA15, BRK1, HOXA10, UBA5, TSPAN3, SLC41A3, TRIM15, SYNE2, ENSG00000283108, ARK2N, CCDC9, IL6, TRIB1, ENSG00000257252, FASTKD2, VARS2, SNORD58A,
KHNYN, BPTF, DHX57, AARSD1, AC112484.1, EIF1AD, ENSG00000283270, ARG2, GTF2A1, RAB5IF, H2BC16P, PCYT2, ENSG00000225511, CAMSAP2, SCARB1, NEUROD4, AL359878.1, APPL1, TMEM161B, TRIM11, RNF122, MTHFD1, GALNT7-DT, SRGAP1, ZNF783,
CRTAP, ZNF770, NOM1, STAM-DT, TREX1, MLEC, SLC25A32, SMAD2, ENSG00000268173, C16orf95, OGG1, WDR7, GLDN, AMPD2, USP16, BIN1, RABL6, GEM, HID1, FMR1-AS1, PDE3B, PPWD1, ENSG00000253413, ENSG00000256827, PIRAT1,
MRPS2, AC242426.2, TIMM29, LYRM7, RNA5SP333, MBL2, ZSCAN31, AL592402.1, FPGS, ATXN2L, INVS, CCDC93, MCM10, DCPS, CXXC4-AS1, PAK1, ENSG00000283155, R3HDM4, SPIN2B, SCLT1, SLC16A10, EME1, ATG4C, LARP4, GOLGA3,
ENSG00000183674, GTF2F2, STEAP4, ASB13, RFFL, PIGX, LINC01526, ENSG00000213061, RAB11FIP5, AC017100.1, ENSG00000264772, CTDP1-DT, IRX4, TGFB1, CPB2-AS1, NDOR1, AL359752.1, RAET1K, AP4B1, LAIR2, SHC1, ELF2, MARCHF6, ENSG00000259709, NECAP2,
HLA-DMA, NKX2-5, ENSG00000280440, ENSG00000223559, MRPL51, EWSR1, ENSG00000255422, PHIP, GAB3, ELOVL7, ZNF488, ZNF81, SLC66A1, OSTC, LOC392787, LINC01124, EEA1, YWHAG, NFE2, ACP1, AFF2, ZNF747, NIFK, AL158152.2, XXYLT1-AS1,
PGM2L1, LAMTOR5, INTS2, ENSG00000159216, ZNF433-AS1, EDDM3A, AL158817.1, AC241644.3, DAPK3, HROB, ADGRB2, AL392046.1, AL355303.1, TENT4A, LUC7L3, PYCR3, ENSG00000179038, PI4K2B, LAG3, ENSG00000268186, STX12, FXR2, TUBA4A, RPS15A, AL121890.3,
AL161772.1, SNORA38, LINC03189, NCAPH2, ENSG00000200488, MIR3665, AL137798.1, GPR157, CTH, ENSG00000199691, BRAP, ADGRB3, SLC30A6-DT, SACM1L, FOXC1, LOC101929305, RPS6KB2, AOC2, CTDP1, AGAP2, ENSG00000228144, ENSG00000225398, ENSG00000270587, MAPK14, H2AC6,
RNF225, VEGFB, VGLL4, VWA8, RIPOR1, UBE2O, STK38, SEZ6L, HEXIM1, ZNF346, ARRDC2, LINC00240, ZFPL1, SRSF3, CRADD, CD19, BFSP2, MGAT1, ZBED6, LOC124903031, TAF13, POPDC1, MON2, U2AF1, LINC01273,
NOL6, LHFPL2, AC015819.2, RIBC2, AC114489.1, TMEM45A, ENSG00000254687, CHIT1, THEM6, AC092422.1, ENSG00000252408, RPL26L1, AC005899.5, SEC23IP, NLRC5, GOSR1, TBK1, ENSG00000260005, IDH3G, ENSG00000270699, NDC80, ENSG00000271576, ATP5PDP1, SSX2IP, DNM1P17,
UBTD1, ITGB4, ZNF581, TACC3, PPP1R13L, GPS1, ENSG00000272525, FYRD1, CLDN23, OTUB2, NUMA1-AS1, NAT10, MX2, AC005229.4, AC007384.1, PTPN23-DT, SEMA3D, ENSG00000268889, BRPF1, LARS1, PIP5K1C, BBOX1, ENSG00000260479, SNX32, ENSG00000154874,
ZNF624, INO80B, PPP3CA-DT, TMPOP2, MARCHF4, MIDEAS-AS1, MEPCE, AL020994.3, ZNRD2, PPM1F, PRR14, KHDRBS2, ATP6V1G2, ARHGEF25, B4GALT2, PROS1, PHACTR2-AS1, LINC00539, DISC1, POGK, DTWD2, HINT1, BET1L, ZBED5-AS1, TMEM120B,
GCSH, ZMYM5, TSN, TDRD15, C8orf76, ENSG00000213016, IGF1R, GINS3, LOC101929609, AK4, GSTCD, ZNF470, APBB3, SYNCRIP, ATP7B, RRM2, ENSG00000267334, FAM120AOS, FBXO34-AS1, RNU6-1222P, DNM1L, ENSG00000270604, NELFB, GABPB1, MNT,
ZNF414, LINC01703, MIR7155, COPG1, EIF3L, TECR, TUBE1, SEC23A, AC008608.2, NVL, LOC105372430, PIK3R5, BRIP1, PSMD14, TGM2, TMEM200A, CENPK, SNORD26, TRAM1, ENSG00000268088, TLX3, KDM4A, EIF5A, FUCA1, MSANTD1,
SUB1, RPL10P16, AL928654.2, LYVE1, ANKS3, GRPEL2, B3GNT2, ENSG00000253669, CREBBP, ENSG00000275674, KATNA1, SORL1, CCDC71L, ENSG00000246596, ENSG00000213026, YOD1, ENSG00000236894, DDB1, AL358933.1, CLN3, DCUN1D2, AC104472.1, ZNF2, ELK3, ENSG00000253897,
SPAG1, ZC3H15, LRRC10B, RPGRIP1, NPAS1, HMGN3, ECSIT, FAN1, ADM5, DIPK1A, RAB5B, AC010327.5, AC112907.3, IGF2R, MAPKAPK5, SSNA1, RPL30P12, HADH, DCTN2, PMP22, ZNF316, HIGD1A, PPM1N, ZBED11, FAM86KP,
NAT16, THOC5, TBL1X, AC091965.1, CFAP52, SPDL1, TTC36-AS1, OXLD1, PTGR3, GARIN5B, RNASEH2C, ENSG00000261420, PTPRD-DT, GPATCH11, ITGB8-AS1, CEP290, RNU5E-6P, RSU1, SERINC1, ENSG00000250966, SURF1, ENSG00000253186, ZG16B, ST6GALNAC4, REPS2,
MYOM2, PDE1B, SNORA24, ENSG00000263884, TRMT112, AURKB, AL022328.3, RSPH1, MYLK3, FLT3, CCDC92, PGGHG, RAG1, TMED3, B3GALNT2, RNU6ATAC34P, BANP, MIR4323, RPA2, ABHD6, URGCP, STIM1, GCH1, PNRC2, USP2,
SFXN5, FLJ13224, BICD1, FGGY, LITATS1, CYP2R1, TANK, CPE, TRPM2, B3GALT6, PRMT1, ENSG00000275942, MIR933, AC093763.1, GSTK1, TRAPPC6B, ENSG00000280351, ZMYM1, GP6, BCAS4, ENSG00000276116, KLHL27, SPATA24, NCAPD3, MDP1,
CALML4, ENSG00000225282, APAF1, PIGB, MIR4672, METTL9, MAST1, TMPPE, TP53RK, AC003988.1, LINC02453, RNF7, TIMM17A, ARHGEF4, ENSG00000234060, ASCC2, GOLGA7, TMEM86A, ABRACL, NELFA, ANTKMT, LBR, ENSG00000227910, TAPBPL, RPL12,
CFAP119, DNAH17, NRXN1, RAMP2-AS1, AC018553.2, AC090912.3, AC113189.1, ZPBP, CHAT, ENSG00000119812, APELA, ZNF710-AS1, CSDE1, ENSG00000258224, MIR4488, TTYH2, ENSG00000232768, ABCA11P, ENSG00000228289, RPS11, DGAT1, TOR1AIP2, LMBR1, BRF1, ZMYND19,
STYXL1, TTC19, PRKCQ, DHRS13, ENSG00000267002, SLFN11, ENSG00000274569, HECTD4, ENSG00000229388, STX11, MIR3686, UNKL-AS1, ENSG00000259160, MROH7, WASHC5, TMPRSS15, STK16, DEXI, CDK4, TMEM240, MAPRE2, SPTY2D1, GTF2H2C, QSER1, ENSG00000253698,
CASK, WDR59, RPA1, BRCA2, ENSG00000283299, ZBTB40, TGIF2-RAB5IF, NBPF25P, ENSG00000205622, SCN4A, EEF2KMT, ARFIP2, HAPLN1, AC004908.2, ENSG00000263293, ZNF558, GPSM3, ENSG00000250644, YEATS4, LAGE3, SLC6A6, RPS17, EXTL2, AL359397.1, SSH3,
RPRD1B, ENSG00000267740, ENSG00000182621, CACNA1G-AS1, PEX16, ENSG00000278922, CYP2T1P, LMO4, CCDC125, ENSG00000223884, JADE2, GPR35, ENSG00000252139, RPL27P2, SP100, AC087239.1, GBGT1, NEGR1, CNTNAP1, PLEKHG3, MCM9, ALKAL1, RABGEF1P2, MED30, PKN1,
MROH8, PRXL2A, ANKRD17-DT, HACD2, DNAJC1, VAPA, FIBCD1, AP001062.2, AL355336.1, PMPCA, RPL41, EBLN3P, HMGB1P36, ALYREF, RILP, ENSG00000282682, MIR589, CARD8-AS1, HINT3, AL109945.1, RPL37P10, WDR11, HSPD1, SNX19, AIMP1,
ZNF557, MIR4706, RAF1, AC005920.1, MTPAP, ENSG00000250986, MPHOSPH9, CDKN2AIP, CIAO3, ENSG00000272619, DIP2C, MLXIP, ENSG00000227398, CD46, LTBP4, G6PD, ENSG00000236816, ENSG00000249755, ENSG00000271784, ENSG00000257582, ENSG00000253618, TEX55, FGF14-AS2, ZNF41, ENSG00000251396,
LARP4B-DT, AKAP17A, MYO18A, ENSG00000276805, ENSG00000262097, ARID1A, AP1M2, RPN1, INHBA, ST3GAL3, ANKRD31, ENSG00000227702, ENSG00000267059, CEBPB-AS1, AL118558.3, UBAP2L, PROCA1, JRKL, ENSG00000283495, AC134349.1, CNST, MIR3133, AL049597.2, MIR4437, DNA2,
PGRMC2, RIMS2, UBA3, FDX1, ZNF225-AS1, MTFR1, TMEM154, TRERF1, MYPOP, IFI6, TRAF6, MRPS17, ZSWIM3, ROGDI, MAP1LC3B2, ASPH, KDM4B, AC090907.1, ENSG00000255507, RN7SL685P, ZBTB21, AATF, LINC01444, IKZF4, HMG20A,
STT3A, BORA, ENSG00000230866, GPBP1, NME7, YBX2, CPD, COMMD6, MRPS27, MKLN1, PSMB10, PCID2, ENSG00000225671, ATP6AP1-DT, MRFAP1L1, KIRREL2, PARP9, ENSG00000270627, MYNN, ENSG00000251012, GGNBP2, TM7SF2, ZNF705A, CHMP4A, EXD2,
ENSG00000237298, DNAJC25-GNG10, AQP6, VSTM2A, MARK3, COG7, RPS21, DNAJA4, COA6, PKN3, GIPC2, UBP1, OR13C3, NOL3, AC114956.1, SLC61A1, TEKTIP1, YES1, USP12, CYB561, CENPA, ENSG00000272523, TMEM41B, ENSG00000243494, SLC38A3,
SGSM2, LMO3, DNAJC24, ALG6, ENSG00000277427, AL662844.4, RBM23, PNPT1, SERPINB2, SELENOM, CSNK1D, PCOLCE2, ENSG00000231162, FBXW4, MOCS2, CALM3, COX16, LRIG2, PIK3R1, ENSG00000257808, RNU7-60P, LAMA2, RMDN3, GMPPB, SERGEF,
POP5, HNRNPF, LOC105370532, AL353651.1, AC104123.1, DEPDC1-AS1, GDI1, NBPF11, APH1B, ABCD3, TAPT1, AKAP7, ENSG00000224968, UBAC2, DNAJB13, TSPAN31, CALR3, LY6G5C, IFNGR1, TRAPPC2L, DNAI4, ENSG00000260668, ACRBP, EMC4, ANGPTL2,
GPATCH8, EHD4, NR3C2, C1QL3, MPZ, IPO4, IVD, LRRC71, AC104758.5, WDR87, BFSP1, CYP2W1, WDR3, RSKR, DSEL-AS1, RAB21, SHARPIN, AL390728.5, SIDT1, ENSG00000259337, RAB3D, LEPROT, DYNAPP2, LOC101927344, TMEM238,
ENSG00000279689, EEF1GP3, ENSG00000233797, SLC30A9, KIAA1191P2, NECAB3, ZHX1-C8orf76, AP5S1, NUDT6, MED14, GFM1, TRPC2, AC106739.1, TRBV7-5, CCP110, ZNF43, RPL37A, DSCR9, PPT2, RN7SK, ENSG00000258570, NEPRO-AS1, ZGLP1, AC064807.3, CD4,
AL109811.4, B3GAT2, PDE6B, KMT2C, CTPS1, IPPK, SPATA41, LYSET, ENSG00000237980, RNU2-4P, HEATR1, WDR91, SMC4, MSMO1, FAM53A, CNGA1, OTUD6B-AS1, ZNF638, H2BC7, LOC100421116, ADGRL1, MAD1L1, UHRF2, KBTBD6, AC103808.5,
AL355490.2, DCAF11, ZNF780A, FSD2, IQCC, PHB1, RASIP1, ZBTB42, AC016831.1, PURB, SPRYD4, ULK3, CBR4, ZSCAN29, DRC4, LY6D, RNF138, BRD2, ENSG00000273571, RNU4ATAC6P, ENSG00000272933, DNAH11, ZNF792, ENSG00000280734, MIR345,
RALB, FMC1, ENSG00000259374, PPP2CB, TRIP13, SLC39A8, ELN-AS1, APLF, SUCO, BCL6B, RFT1, ID1, DUSP12, PAF1, MIR7-2, MUCL1, RCC1L, NARF-AS2, AC019257.2, AC006213.5, RASA2, SKAP2, ENSG00000234816, P2RY8, ENSG00000253712,
GNB5, FARS2, ZSCAN16-AS1, ZNF784, USP3-AS1, DCTN1, HACD3, CENPL, PRLHR, RPL35A, FAM111A, ENSG00000213522, AC040914.1, RET, RBMX, ENSG00000260282, TENT2, LINC01600, UPF3A, ARC, FBXO36, FBXO46, AMFR, TTC9, ENSG00000260584,
YAE1, ENSG00000263620, SVIL, CXCL2, ATG16L1, RPUSD4, WNK3, CHCHD5, ENSG00000236118, PRKAR1B-AS1, ARRDC4, PLGRKT, GPN3, ELL3, WDR19, ENSG00000232610, AC009107.1, SLCO4A1, HSD3B2, RPS2P32, SMARCA2, SULT1A1, PPCDC, DHCR7-DT, ENSG00000213707,
COCH, PCED1B, ENSG00000223478, SP3, CD163L1, NLN, NQO2-AS1, OBSCN-AS1, PRMT6, DDX42, TRMT6, ACTN4, DZIP3, AP000302.1, TRPT1, ENSG00000270419, LINC01194, SPHK1, ENSG00000234571, BCL2L1, CGNL1, MAVS, HMGCS1, ZNF143, PRPF38A,
ARHGEF2-AS1, POMT2, ITIH1, ENSG00000249623, PTPDC1, ZNF181, ACOX2, ENSG00000279441, CCDC126, ENSG00000248503, SNX5, NIPA1, ARAP2-AS1, ARHGEF26-AS1, MAPRE1, NDUFB10, ZNF512B, MEI1, CASZ1, ZSWIM8, ENSG00000280331, RAB8B, ENSG00000280778, GOLGA4, TRIB2,
LRRC14, BAD, MLC1, DHX33, SRXN1, AC093904.1, SLC71A2, ENSG00000275948, PCK2, L3HYPDH, PRCP, CALU, DNAAF1, ENSG00000261886, APOBEC3D, AC139149.1, AL161756.1, CFAP20DC, AL158211.2, FAM114A1, ENSG00000232599, APPBP2, MLF1, AIDA, ENSG00000225513,
UBE2K, RETN, CLCN7, ZNF384, ENSG00000254762, PDE2A, CNTFR, PDCD4, DEF8, ZNF490, RPL26P6, ALG1L8P, PAPSS2, DENND4C, EPN3, ENSG00000281039, TMEM237, SH2D2A, BTNL9, ROBO2, FABP5P5, LINC01999, AF131216.4, UGT2B7, KDR,
CEP20, C12orf60, TSTD2, COIL, SNAPC3, FTH1P25, ENSG00000249460, TMEM135, OCLN, CACNA1D, DHX32, AMN1-AS1, ZNF767P, RBMS2, PPID, DNAJB5-DT, SNX9, ZSWIM4, AC005759.1, MICB, MAMLD1, SLC39A11, LMNA, GOLIM4, TERC,
FBXO4, MIR599, MIR155HG, STAT6, BUD13, RAB17, MORC3, ZNF18, IPO9, AL355112.1, KBTBD6-DT, ARFGAP2, SLC4A11, CRNKL1, CAPN13, NDUFA9, PLD4, LMO7, INPP5F, ENSG00000259984, ENSG00000279140, ENSG00000259257, GPATCH3, PLPBP, SH3TC2,
ADHFE1, DTX4, STMP1, DBNDD1, HES1, ENSG00000279988, RSL24D1, ENSG00000282870, MRPL54, ARHGDIB, MAP4K3, ATXN7L1, KCTD2, AL645608.1, SLC7A2, EDN2, CYB5R5, MEA1, C1orf162, NRCAM, MOB1B, ZNF221, LINC01409, WT1, JAK2,
ZC3HAV1, LPCAT4, SNTB1, MCRIP1, THOC7, TOP6BL, ELK4, SERBP1, AC009163.7, ITGB8, PSD, MARCHF3, MARCHF1, ARID3B, EYA3, AF213884.3, CNIH3, DCTN3, ZSCAN2, CNN2P6, AC092468.1, ADAP2, AL355075.2, SYNM, LOC102724159,
ENSG00000265313, LINC02083, BOD1L1, EIF3M, CNBD2, STUM, AFF3, ENSG00000259863, ZNF684, SMURF2, SLC3A2, ENSG00000259685, ZCCHC12, CD300LF, MBD2, SLC2A12, TSLIG1, ROCK1P1, HSPA2-AS1, CAB39L, ENSG00000231154, DHX37, SCRT2, UCK2, BATF,
STAB2, PINK1, TM2D1, STEEP1, LBH, SECISBP2L, MIR4444-2, ENO1, PAWR, SLC71A3P, RNA5SP283, GABRA6, PCAT19, MCM8-AS1, OR4K14, H3P11, SSR4, SLC25A24, VPS8, CCR5AS, CXCL8, IFT80, IAH1, ZNF420, SNORA24B,
MYO6, PKM, POLR1G, PPM1B, ENSG00000248587, UFSP1, DYRK1B, ENSG00000236442, HHATL-AS1, HCG25, TTI1, GGT7, CDC45, Telomerase-vert, LOC124904039, HLCS-AS1, IL12RB2, APTR, PLPPR3, KICS2, PTS, BMS1, RPL13AP27, ENSG00000228175, TSC22D1,
GNL3LP1, BRSK2, NUP188, ENSG00000262831, SMG9, UBA52P9, PDZD8, ENSG00000215006, ERO1A, TAOK1, KLHDC8A, DGKZ, VPS37B, PQBP1, HCG27, AC067852.3, SAILR, PRPSAP2, RCOR3, RAB11FIP2, CBFA2T3, DNAJC9-AS1, PAM, HSCB, SCIN,
ENSG00000199883, ARHGAP12, SFT2D1, SCAMP3, TLDC2, UBR7, DHX15, RFX2-AS1, AL132801.1, TUBGCP5, ENSG00000275038, CDR2, DR1, KPNB1, PRKCZ-DT, PJA1, CXXC5, NAPEPLD, JARID2-AS1, HSD52, LINC00051, SLC25A37, PTPN13, ENSG00000237118, SRRM2
